# EGR1 (early growth response 1)

Organism: Homo sapiens
Source: ChEA3, Enrichr query co-occurrence library
Content: the 300 genes that most often appear with the factor in gene lists submitted for enrichment analysis

Co-occurring genes (299):
FOS, JUN, DUSP12, JUNB, ATF3, ZFP36, BHLHE40, FOSB, DUSP6, NR4A1, EGR2, CCN1, IER3, BTG2, CDKN1A, DDIT4, IER2, RGS2, KLF4, KLF6, CCN2, TXNIP, GADD45B, MYC, SGK1,
PHLDA1, DUSP5, EGR3, THBS1, NFKBIA, PTGS2, SOCS3, PPP1R15A, GADD45A, RHOB, CCND1, MAFF, TRIB1, CEBPB, NR4A2, HBEGF, ERRFI1, NFKBIZ, HOOK2, CXCL10, SERPINE1, VIM, ID2, ID1, HMOX1,
ADM, ID3, CCL2, SLC38A1, KLF2, CXCL2, TNFAIP3, CXXC1, ZFP36L1, GDF15, ANXA1, NCOA3, EMP1, CSRNP1, MT2A, GATD3, FN1, LGALS1, DUSP4, PXDN, PLK2, CLU, IFITM3, FOSL2, APOE,
JUND, COL1A1, VEGFA, HSPB1, DLEC1, ADAMTS1, CEBPD, KLF10, ICAM1, NDRG1, TNFRSF12A, IGFBP3, PMAIP1, IRF1, ITM2C, INSIG1, AURKB, CD44, SPARC, SDC4, CXCR4, BTG1, NFIL3, PRNP, GEM,
IRS2, SERPINE2, DDR2, TSC22D3, PLAUR, FOSL1, TGFBI, CCND2, CITED2, TIMP1, SLC2A3, LGALS3, BCL6, NR4A3, HSPA5, CNTN1, LONP1, ACTB, HSPA8, GADD45G, EDN1, STAT1, HMGCS1, B2M, S100A6,
AKAP12, RND3, SELENOP, ANXA2, IL1B, IL6, SOCS2, TIMP3, SERPINB8, MCL1, SLC7A5, HSPA1A, CSTB, FABP5P1, CD9, DNAJB1, CYP1B1, LRIG1, IGFBP5, C3, TUBA1A, S100A10, IGFBP4, S100A4, ETS2,
CXCL8, TRIB3, VCAN, CD74, GJA1, ATP1B1, TIMP2, TINAGL1, ENC1, DDIT3, GPX3, SLC7A11, TIPARP, SOX4, PLPP3, PDK4, CAV1, ACTA2, ANGPTL4, KLF9, NOL3, CXCL1, SPRY2, FTH1, ETS1,
PGAP3, CA2, IER5, MAFB, ABCA1, COLEC11, AHNAK, LPL, FHL2, EPAS1, TGM2, SLC25A21, CHAC1, PLAU, G0S2, TNC, PSAT1, COL4A1, HERPUD1, ASNS, GSN, COL3A1, TFRC, RGCC, DUSP2,
VSIG2, TOP2A, SMIM29, CTDSP2, TUBB6, RGS16, ZFP36L2, NUPR1, SLC2A1, TAGLN, RRM2, SLC38A2, TSC22D1, ARL4C, LGALS3BP, XBP1P1, H1-2, DPYSL2, GBP2, IFIT3, F2R, ARRDC3, SQSTM1, COL1A2, MGP,
TUBB2A, PFKFB3, HSPH1, STAT3, NAMPT, CSRP1, GPNMB, LDHA, HTRA1, ETV5, IFITM2, FST, IFIT2, HIF1A, PMEPA1, IGFBP2, FSTL1, CTSB, MTHFD2, LGMN, MYADM, CKB, DCN, ALDH1A1, KRT18,
ANXA5, PDPK1, UBC, S100A8, THBD, SPRY4, NRP1, HSP90AA1, SERTAD1, ANXA3, SOX9, TRAF3, IFITM1, LITAF, GRN, APP, GLUL, CTSS, CD83, TPM1, LIF, LCN2, LDLR, CCL5, ITGA6,
BASP1, COL4A2, ENPP2, INHBA, PRSS23, MSMO1, ADRB2, PDE4B, PTP4A3, IFRD1, BIRC3, DHRS3, ACTG1, PCDHB16, FKBP5, BCL3, CD14, SOAT2, SLC22A5, MRPS12, TOB1, LY6E, CXCL12, SIK1
